TG(22:0/24:1(15Z)/24:1(15Z))
Homo sapiens, Harmonizome dataset HMDB Metabolites of Enzymes

Link: http://www.hmdb.ca/metabolites/HMDB46615
Set type: metabolite
Association: protein-metabolite associations by manual literature curation
Measurement: association by literature curation

Genes (34):
LPL, APOA4, CETP, PLB1, APOE, MOGAT1, P4HB, CPT1A, PNPLA4, PNLIPRP1, DGAT2, LIPE, CPT2, LIPA, MGLL, PNLIP, CD36, CEL, MOGAT2, CPT1B, MOGAT3, APOA5, APOA1, SLC27A1, APOB,
MTTP, LIPG, CES1, APOC3, PNLIPRP2, LIPC, LIPF, PNPLA3, DGAT1
